iModulon: Citrate iModulon
Species: Pseudomonas putida KT2440
Database: iModulonDB, dataset precise321
Function: Citrate transportation
Category: Carbon
Method: independent component analysis of an RNA expression compendium
Expression variance explained: 0.26%

Member genes:
- citN (PP_0147): Citrate transporter [Energy production and conversion]
- PP_1415: putative membrane associated enzyme subunit [Function unknown]
- PP_1417: putative Tricarboxylate transport protein TctB [Function unknown]
- PP_1418: putative Tricarboxylate transport protein TctC [Function unknown]
- opdH (PP_1419): tricarboxylate-specific outer membrane porin [Function unknown]
